ZNF503 (Homo sapiens): relations recorded in MSigDB transcription factor motif sets

ZNF503 has its expression controlled by CEBPG; CUX1; E2F1; E2F4; ESR1; GFI1; GTF3A; JUN; MAX; MAZ; MYC; MYOD1; PAX4; PBX1; PITX2; RB1; REPIN1; SP1; TCF3; TFDP1; TFDP2; UBP1; VDR; ZEB1; ZIC1.
ZNF503 has its expression controlled by ZIC3.